IA-LM
Homo sapiens, Harmonizome dataset COSMIC Cell Line Gene CNV Profiles

A immortal human cell line cell that has the characteristics: Japanese lung large cell carcinoma (Cell Line Ontology, CLO_0050075)

Set type: cell line
Association: gene-cell line associations by copy number variation of gene across cell lines
Measurement: copy number variation by microarray

High copy number (305):
PTPN6, C1R, MIR200C, RBP5, MIR141, C1RL-AS1, ATN1, C12orf57, C1S, C1RL, EMG1, PHB2, SCARNA12, LPCAT3, C3AR1, EMP1, LINC01559, KLRD1, POU5F1P3, GSG1, FOXJ2, NECAP1, CLEC7A, OLR1, FAM234B,
ACSM4, KCNA6, KLRC4-KLRK1, KLRA1P, HTR7P1, TMEM52B, MIR613, CD163L1, CD163, CLEC4A, CLEC1A, GABARAPL1, MAGOHB, PEX5, PRB1, KCNA1, CLSTN3, STYK1, KLRK1, CLEC12B, KLRC1, KLRC3, KLRC2, CLEC9A, KLRC4,
PRR4, H2AJ, GPRC5D, HEBP1, WBP11, GDF3, CLEC6A, APOBEC1, PRB4, AKAP3, TAS2R8, NDUFA9, TAS2R9, H4C16, TAS2R7, GALNT8, TAS2R13, TAS2R10, TAS2R14, PRB3, SLC2A3, CLEC4D, LINC00937, LOC100506314, YBX3,
PRH2, CLEC4C, NANOG, NANOGNB, NANOGP1, PRH1, TAS2R50, LOH12CR2, RNU6-19P, SMCO3, MGP, RAD51AP1, DYRK4, RERG, CCDC77, ARHGDIB, GRIN2B, SLC2A14, ETV6, FGF6, C12orf60, PDE6H, FERRY3, LRP6, ART4,
MANSC1, ERP27, KDM5A, SKP1P2, PTPRO, EPS8, STRAP, FGF23, BORCS5, BCL2L14, CCND2, RAD52, WNK1, LMO3, LRFN5, SLC15A5, TIGAR, DERA, LINC00942, MIR3649, FBXL14, WNT5B, CACNA1C, ADIPOR2, DCP1B,
LINC00940, AP4S1, SEC23A, MIA2, GEMIN2, MIR624, LINC01551, FOXG1, EGLN3, TRAPPC6B, LRTM2, CACNA2D4, PNN, MIR548AI, FAM177A1, EAPP, IGBP1P1, SRP54, SNX6, STRN3, BAZ1A, LINC00639, HECTD1, SPTSSA, PSMA6,
SSTR1, PPP2R3C, PRORP, CLEC14A, NFKBIA, DTD2, MIR4503, FOXA1, GPR33, HEATR5A, AKAP6, RALGAPA1, LINC00609, BRMS1L, PTCSC3, ARHGAP5-AS1, ARHGAP5, NUBPL, INSM2, TTC6, SLC25A21-AS1, MIPOL1, NKX2-8, NKX2-1, PAX9,
SFTA3, MBIP, SLC25A21, TMEM74, DPPA3, KCNV1, SNORA31, PZP2P, PZP, ZNF705A, CD69, KLRF2, APOLD1, DDX47, FAM66C, FAM86FP, RIMKLB, CLEC1B, A2M, PRB2, KLRF1, A2ML1, CLEC12A, LINC00612, M6PR,
CLEC2D, RPL13AP20, LOC374443, CDKN1B, KLRB1, A2M-AS1, FAM90A1, GPRC5A, KLRG1, CLECL1, CLEC2B, CLEC2A, PHC1, TAS2R46, TAS2R19, TAS2R30, TAS2R31, CREBL2, TAS2R43, PLBD1, AICDA, MIR614, TAS2R42, GPR19, PRH1-PRR4,
CLEC4E, MFAP5, LOC100129361, GUCY2C, TAS2R20, LOC100049716, ATF7IP, B4GALNT3, NINJ2, DUSP16, PARP11, MIR1244-1, RERGL, MGST1, PIK3C2G, PLCZ1, MIR3974, CAPZA3, FBXO33, SLCO1C1, AEBP2, LOC100288846, ALG10, PDE3A, LOC100506393,
PLEKHA5, ERC1, SLCO1B3, SLCO1B1, SLCO1B7, NPAS3, IAPP, GOLT1B, PYROXD1, RECQL, SLCO1A2, GYS2, SYT10, LDHB, KCNJ8, LINC00941, CAPRIN2, IPO8, ST8SIA1, CMAS, ABCC9, REP15, KLHL42, MANSC4, MRPS35,
CCDC91, ETNK1, PTHLH, PPFIBP1, C2CD5, SMCO2, TM7SF3, C12orf71, MED21, BMAL2, FGFR1OP2, STK38L, INTS13, MIR2053, BHLHE41, MIR920, RASSF8-AS1, RASSF8, SSPN, MIR4302, ITPR2, CSMD3, LINC00477, SOX5, LINC02909,
BCAT1, IRAG2, DNAI7, ETFRF1, KRAS

Low copy number (16):
LOC100288637, ARHGAP11B, TRIM53AP, TRIM49, LOC642414, PSPC1, USP17L2, USP17L7, OR52N5, SIGLEC14, EEF1DP3, PSG4, HCG4B, LOC284344, CES1P1, OR52N1
